GO term: malate synthase activity
Species: Candidozyma auris
Database: Gene Ontology annotations
Description: Catalysis of the reaction: acetyl-CoA + glyoxylate + H2O = (S)-malate + CoA + H+.
Identifier: GO:0004474
Parent terms: is a acyltransferase activity, acyl groups converted into alkyl on transfer
Aspect: molecular function
Evidence codes: IEA electronic annotation

Genes annotated directly (1):
- CJI97_002993: enables, IEA
